Organism: Homo sapiens
Source: Harmonizome dataset DisGeNET Gene-Disease Associations
Set type: disease
Association: gene-disease associations curated from genetic association studies
Measurement: genetic association by data aggregation from genome-wide association and other genetic association studies

Genes (21):
- MYLK4 (myosin light chain kinase family member 4)
- CAMK1G (calcium/calmodulin dependent protein kinase IG)
- PKN1 (protein kinase N1)
- MAK (male germ cell associated kinase)
- CDC42BPB (CDC42 binding protein kinase beta)
- TESK2 (testis associated actin remodelling kinase 2)
- TTN (titin)
- PDGFRB (platelet derived growth factor receptor beta)
- RPS6KC1 (ribosomal protein S6 kinase C1)
- FGFR1 (fibroblast growth factor receptor 1)
- TRPM7 (transient receptor potential cation channel subfamily M member 7)
- DCLK3 (doublecortin like kinase 3)
- EPHA8 (EPH receptor A8)
- EPHA10 (EPH receptor A10)
- ATR (ATR checkpoint kinase)
- CDK15 (cyclin dependent kinase 15)
- ANKK1 (ankyrin repeat and kinase domain containing 1)
- RPS6KA4 (ribosomal protein S6 kinase A4)
- GRK6 (G protein-coupled receptor kinase 6)
- SMG1 (SMG1 nonsense mediated mRNA decay associated PI3K related kinase)
- NRK (Nik related kinase)

Gene list: Infiltrating Duct Carcinoma Of Female Breast
Link: https://www.disgenet.org/browser/0/1/0/C3165106
